icosanoid transport
Mus musculus, Gene Ontology annotations

The directed movement of icosanoids into, out of or within a cell, or between cells, by means of some agent such as a transporter or pore. Icosanoids are unsaturated C20 fatty acids and skeletally related compounds.

Identifier: GO:0071715
Synonyms: eicosanoid transport
Parent terms: is a carboxylic acid transport
Child terms with annotated genes: prostaglandin transport (16); icosanoid secretion (29); leukotriene transport (6); sodium-independent icosanoid transport (2); arachidonate transport (25)
Aspect: biological process
Evidence codes: IEA electronic annotation

Genes annotated directly (1):
- Slc27a1 (solute carrier family 27 (fatty acid transporter), member 1): involved in, IEA

Further genes annotated to more specific terms (45):
Abcc1 Abcc10 Abcc2 Abcc3 Abcc4 Abcc6 Ace Anxa1 Bdkrb2 Drd2 Drd3 Drd4 Kiss1r Lep Lhcgr Nmb Nmur2 Nos2 Oc90 Pla2g10 Pla2g12a Pla2g12b Pla2g1b Pla2g2c Pla2g2d
Pla2g2e Pla2g2f Pla2g3 Pla2g4a Pla2g4f Pla2g5 Pnpla8 Proca1 Ptgs2 Slc22a1 Slc22a2 Slc22a22 Slc22a6 Slc22a7 Slc22a8 Slco1b2 Slco2a1 Slco2b1 Slco3a1 Slco4a1
